microRNA family: miR-224-5p
Species: Mus musculus
Database: TargetScan Mouse
Method: predicted from conserved seed matches in 3' UTRs; 8mer sites are usually the strongest, then 7mer-m8 and 7mer-A1

Predicted targets whose best site is 7mer-1a (37):
AI597479 Asxl2 Barhl1 Cep85l Col25a1 Crkl Dcn Dot1l Ect2 Ephb2 Gfra3 Golt1b Grin2b Hnrnpc Hnrnpf Kpna4 Leap2 Opcml Pcgf5 Pcnx1 Ppp1r2 Psmc6 Ptbp2 Rab3c Rfx7
Sf1 Shc3 Slc25a12 Stau2 Stt3a Tmem108 Trip4 Ube2d2a Ubr4 Wtip Xpo1 Zfr

Predicted targets whose best site is 7mer-m8 (222):
Itprid2, Gpr173, Itm2b, Rbm27, Ncs1, Nuak1, Ammecr1, Zbtb44, Aopep, Nkx1-2, Septin3, Mbnl1, Ptgis, Tub, Gabre, Zfp423, Zfhx4, Slc4a4, Stat5b, Dync1li2, Pik3c2a, Adam22, Dpysl2, 4921524J17Rik, Fem1b,
Apod, Ube2n, Ccdc120, Usp37, Tnfrsf21, H3f3b, Mmp15, Ncoa6, Wnt9a, Grap2, Gtpbp2, Ank3, Il1rn, Glra2, Csrnp3, Fap, Fosb, Azin1, Hoxd10, Pacrg, Ggnbp2, Nlgn3, Calm3, Rbm10, Cap1,
Pbx3, Rflnb, Kctd12, Cemip2, Ca2, Vwa5b1, Akirin1, Smad4, Pde3b, Cast, Tial1, Pcsk9, Gpn1, Nsmaf, Cdk9, Csnk1g1, Ccdc71, Notum, Trabd2b, Dnaja1, 2310022A10Rik, Cyrib, Cggbp1, Eya4, Zcchc4,
C1galt1, Wnt4, Dnajb1, Sesn3, Casc3, Irx2, Cdk19, Ralbp1, Ggcx, Wdr26, Lcor, Ubqln2, Ncbp3, Papola, Ormdl1, Kat6a, Dnase1l3, Mbnl2, Ddx3x, Pygo1, Pcmtd1, Emx1, Gpc4, Gga3, Tmem9b,
Prpf4b, Fzd5, Ubqln1, Epc2, Sp7, Pip4k2b, Tcerg1, Nup153, Hcn1, Pgm3, Arid2, Hoxa5, Pcdhgc4, Baz2a, Lhx4, Adam10, Gdf11, Sh3bp5, Kdm7a, Usp6nl, Eif1ax, Tanc1, Cirsr, Slc2a13, Ipo7,
Supt16, Panx1, Adam17, Wdr37, Cit, Trdn, Ark2n, Sfpq, Fndc5, Gtsf1, Kpna6, Cbx7, Kcna2, Nufip2, Syt2, Slc12a5, Qki, Serpine1, Ccdc178, Dpysl5, Ippk, Nova2, Pou2f1, Tcf7l2, Slco2b1,
Arvcf, Yod1, Fkbp14, Tnrc18, Atf6b, Klhl23, Kcnma1, Scn3b, Kif23, Efna3, Ccdc92b, Sema4f, Rere, Bcl6b, Gucy1a1, Itga3, Id3, Unc13a, Togaram2, Lin7a, Prdm5, Map1b, Plag1, Tra2b, Chd1l,
Sec14l5, Pdcl, Cpsf6, Minpp1, L1cam, Sdc4, Marchf9, Slitrk5, Mmgt1, Mapk8, Bcl2l2, Ppp2r1b, Ing5, Gch1, Atf2, Rnd3, Zbtb20, Pigh, Ap2m1, Sptlc2, Kctd2, Hnrnpu, Atl3, St8sia1, Tmod2,
Ppil4, Slc25a21, Rer1, Kcnh1, Nwd2, Syt14, Npas4, Xylt1, Smad5, Rbfox1, Sfn, Atp8b2, Sstr4, Zfp24, Arhgap21, Rtel1, Dr1, Pja2, Marf1, Nr4a1, Slmap, Hmgcr

Predicted targets whose best site is 8mer (96):
Zdhhc20, Mlec, Asb1, Zfp174, Tnfaip1, St3gal6, Lypd6b, Cdk15, Dnm1, Syde2, Tent5d, Ino80d, Igf2r, Crebrf, Maf1, Jdp2, Fam135b, Srl, Gm9797, Nwd1, Masp1, Nfib, Timm8a1, Cyb561a3, Kcnq5,
Rasa2, Cpne8, Eif5a2, Hipk3, Mterf4, Npr1, Egr2, Ptx3, Cep57, Mtdh, Eda2r, Stimate, Popdc1, Magea9, Aff3, U2surp, Ankrd13c, Galnt1, Bcl11b, Usp3, Cln8, Dennd5b, Ubn2, Hrct1, Ppwd1,
Cylc1, Cavin4, Tank, Rab10, Dusp16, Zcchc2, Lancl3, Caprin1, Enah, Pik3c3, Gna14, Wtap, Sh3rf2, Otub2, Hif1an, F2r, Dcaf10, Kcnh5, Pou3f2, Bivm, Gm17484, Ttc3, Csrp2, Ism1, P2rx5,
Sppl3, Mafg, Apba2, Slc25a36, Fgf6, Sftpb, Fhl2, Kdm2a, Rnf38, Ube2d3, Pctp, Zbtb34, Cds2, Ak4, Phlpp1, Ing2, Atpsckmt, Zzef1, Ndufb2, Zbtb14, Qrfp
